# larval mesothoracic intersegmental nerve

Organism: Drosophila melanogaster
Source: FlyBase phenotype annotations (phenotypic class, or the anatomical structure affected)

Larval intersegmental nerve of the mesothoracic segment. Similar to the A1-A7 nerves, it has two roots; an anterior root that is formed by neurons of the anteriorly adjacent neuromere, and a posterior root, that is formed by neurons of the same neuromere as the nerve (Campos-Ortega and Hartenstein, 1997). Proximally it shares a glial sheath with the segmental nerve (Campos-Ortega and Hartenstein, 1997). It receives a branch from the mesothoracic lateral sensory cluster (Campos-Ortega and Hartenstein, 1997). Its main trunk continues dorsally and innervates the dorsal sensory cluster and dorsal musculature (Campos-Ortega and Hartenstein, 1997).

Genes whose perturbation gives this phenotype (1):
- Ubx (Ultrabithorax): Ubx<bx-34e> (adult stage, dorsal)

Identifier: FBbt:00002104
Synonyms: mesothoracic anterior fascicle
Parent terms: is a larval intersegmental nerve; is a mesothoracic nerve; part of larval mesothoracic segment
